Organism: Homo sapiens
Source: Enrichr library Azimuth 2023
Set type: marker genes of a cell type
Resource: https://azimuth.hubmapconsortium.org/

Genes (9):
- EPHA6 (EPH receptor A6)
- FLT3 (fms related receptor tyrosine kinase 3)
- HS6ST3 (heparan sulfate 6-O-sulfotransferase 3)
- HTR4 (5-hydroxytryptamine receptor 4)
- NMU (neuromedin U)
- RCAN3 (regulator of calcineurin 3)
- SST (somatostatin)
- TPH2 (tryptophan hydroxylase 2)
- VWC2 (von Willebrand factor C domain containing 2)

Set: Motor Cortex-cross-species cluster-Sst+ GABAergic Neuron 2
